Organism: Arabidopsis thaliana
Source: miEAA, miRBase Pubmed precursor

microRNAs (2):
ath-MIR2111a, ath-MIR2111b

microRNA set: 19465578
